Factor: TYE7 (Tye7p)
Species: Saccharomyces cerevisiae
Database: ChIP-Atlas target genes
Method: ChIP-seq peaks within 1 kb of the transcription start site, averaged over public experiments; at most 1,000 genes are listed

Genes ranked by mean peak score (441):
YPR158W-A YOR142W-A YOL103W-A YMR051C YML045W-A YGR161C-C YGR038C-A YER159C-A YDR316W-A YDR098C-A YBR012W-A YGR161C-D YBR012W-B YLR256W-A YER160C YMR050C YNL284C-B YNL284C-A YOR142W-B YDR034C-D YML040W YLR227W-A YJR026W YDR261C-C YPR158W-B
YDR261C-D YER138W-A YPR158C-C YPL257W-A YLR157C-A YER137C-A YDR365W-A YHR214C-C YHR214C-B YGR038C-B YDR098C-B YOR192C-B GCD6 YML045W YDR316W-B YLR410W-B YDR034C-C YJR028W FBA1 YPR137C-A YAR010C YGR161W-B YFL002W-A YDR210W-B YCL019W
YNL054W-A YGR027W-A TDH3 PGK1 ADP1 YDR365W-B YPR158C-D YGR161W-A YFL002W-B YPR137C-B YLR410W-A YCL020W YLR227W-B YPL257W-B YLR157C-B YJR027W YER138C YOL103W-B YML039W YDR261W-A YJR029W YGR027W-B YDR210W-A YOR192C-A NDJ1
YLR035C-A YAR009C PEX27 YDR261W-B YLR162W YLR161W YLR159W YLR156W RRT15 VPS71 YDR262W ESF1 YNL054W-B POR1 YLR159C-A YLR157C-C YLR156C-A YLR154C-H ENO2 ENO1 GPM1 YHR173C TDH2 TPI1 GPD1
CDC19 MAM3 GPD2 PDC1 YMR206W PFK2 PUP2 CRM1 YJL052C-A TDH1 GCR1 DCD1 CRP1 YDR170W-A SEC7 YCL042W PDI1 GLK1 YML054C-A ADH1 YIL055C YIL054W GPP1 YOR192C-C YIL060W
SNP1 KNH1 YMR247W-A RKR1 YBR196C-B YBR196C-A PGI1 YDL022C-A ECM11 HIT1 MET3 YOR302W CPA1 GLC7 YGR067C MET17 DIA3 TIF4631 YGR240C-A PFK1 RHB1 HRI1 BMH1 SDH9 TFA1
MAE1 SKS1 RMI1 BNA1 CDA2 HIS4 GAC1 YDR246W-A VHS1 TRS23 MDV1 POP1 ADE12 YKR041W ALD4 MOR1 KEI1 YCL021W-A HSH49 MLH2 IXR1 CMR3 MSP1 CTR3 YPL257W
ISF1 MRK1 PYK2 PHM7 YMR046C YMR045C YBL005W-B YBL005W-A LEU2 IMD2 RAX1 TYE7 ZEO1 SHR5 MDY2 HOG1 CCW12 YAT1 ITR2 THO1 GPP2 CPP2 SNF11 IPT1 TIM10
WTM1 CYB2 PTP3 SNU56 AMD2 RPS3 ALD6 PMU1 PGM2 PGM1 HOR7 GTO3 HIM1 GRE1 FMP40 VHS3 ADH5 YAR068W SDS23 OLE1 HXK2 PUT4 STP4 SIT4 PPX1
YGR109W-B YGR109W-A UTP20 ADH3 YAP6 SWM1 YIL082W-A CAB2 YJL028W YJL027C VPS53 RNR2 VHR1 RGI2 CLB6 MSH4 UIP3 YCT1 SUR1 LCL1 CLN3 YJR115W RSM7 YFL068W YER190C-B
ALT2 MEC1 HSL7 CKS1 CIN1 YLR154C-G YKL183C-A LOT5 YOR161C-C PNS1 YGL204C VIR1 PNC1 YHL050C YPR203W YHR218W YFL065C TPO1 TIP1 RNR4 YKL068W-A FMP45 YBR197C GIS1 YFL067W
GCN4 CAR1 RIM8 YRF1-4 ZWF1 ELO1 CDC6 RGI1 HXK1 YFL066C HEM1 COX20 YHL049C YER189W YBL111C NCA3 ASF1 CYC3 YPS3 PEP1 FUS3 TMA10 RIM4 NMA1 GPM2
MIT1 SIZ1 ADE8 RPS7B UBP15 ADH2 SOH1 SCS3 MET13 EXG1 CBC2 YKL096C-B EFT2 EFT1 CWP2 ATO3 YIL163C SUC2 YPR063C ROX1 HMG1 RPL36B YPL068C YGR146C-A RGL1
ECL1 GRX3 FLC2 ACS1 ACH1 YEL077C IES6 GLY1 MRH1 PCL2 YHR212W-A TAL1 YEL075C YLR464W YEL076C-A YEL076C YPR202W YFL064C YML133C YLL066C RIT1 RAS2 ISD11 YDL086W LUC7
RTN1 NAG1 LYS4 IMO32 GSC2 YRF1-8 YRF1-7 YRF1-6 YRF1-5 YRF1-3 YRF1-2 YRF1-1 MSN2 CCS1 YPL088W RLM1 PTR3 CDC14 TAR1 YLL067C YHR213W-B YHR213W-A YAR064W JEN1 LSM5
FTR1 YLR462W SMT3 SDH7 ICY1 GNP1 YJL225C YIL177C TDA1 HAS1 TOS3 MRS3 RBP95 PRM8 ERV14 ZRT1 HIP1 YHR219W SNQ2 YHR213W YAF9 YAP1801 SOL3 MPC2 YDL085C-A
MDJ1 HSP12 COS7 YER053C-A SUT1 RAD54 PMP3 PMA2 INM1 HTD2 EGD1 DYS1 PLB3 HTZ1 PUT7 YLR278C PBI2 FPS1 FAA4 COA6 MET6 IES5 HXT7 HXT6 FZF1
GDH1 OYE2 HXT5 MET5 IML1 CMC4 YAP5 MET28 YGR050C SPG4 FMP48 YMR196W ASK10 PHO89 COS3 COS2
